neuroblast NB5-3
Drosophila melanogaster, FlyBase phenotype annotations (phenotypic class, or the anatomical structure affected)

Neuroblast that delaminates at S1 and generates an SNa motorneuron and intersegmental interneurons (Schmid et al., 1999). In the embryo, one of these cells can be found in each hemisegment from S1-A8 (Birkholz et al., 2013; Urbach et al., 2016). In the larva, it resumes proliferation in at least all thoracic segments and A1-A7 (Lacin and Truman, 2016). The neurons that develop from this neuroblast after larval hatching form postembryonic lineage 5 (Lacin and Truman, 2016).

Identifier: FBbt:00001390
Synonyms: lineage 5 neuroblast; lineage NB5-3 neuroblast; NB 5; neuroblast 5; neuroblast NB5-3; neuroblast vl
Parent terms: is a stage 1 neuroblast; is a segmentally-repeated neuroblast

Genes whose perturbation gives this phenotype (4):
- SoxN (SoxNeuro): SoxN<C2139> PMID:12183372; SoxN<GA1192> PMID:12183372; SoxN<U6-35> PMID:12183374
- vnd (ventral nervous system defective): vnd<6> PMID:8050360
- D (Dichaete): D<r72> PMID:12183374; D<87> PMID:12183372
- slp1 (sloppy paired 1): slp1<hs.PC> PMID:10631185
